Organism: Homo sapiens
Source: Enrichr library Rummagene transcription factors
Set type: gene sets mined from supplementary tables of open-access papers
Resource: https://rummagene.com/

Genes (45):
- ACADSB (acyl-CoA dehydrogenase short/branched chain)
- AFF3 (ALF transcription elongation factor 3)
- ANXA9 (annexin A9)
- AZGP1 (alpha-2-glycoprotein 1, zinc-binding)
- BCL2 (BCL2 apoptosis regulator)
- CA12 (carbonic anhydrase 12)
- CACNA2D2 (calcium voltage-gated channel auxiliary subunit alpha2delta 2)
- CCND1 (cyclin D1)
- CELSR2 (cadherin EGF LAG seven-pass G-type receptor 2)
- CYP4B1 (cytochrome P450 family 4 subfamily B member 1)
- DNAJC12 (DnaJ heat shock protein family (Hsp40) member C12)
- DNALI1 (dynein axonemal light intermediate chain 1)
- ERBB4 (erb-b2 receptor tyrosine kinase 4)
- ESR1 (estrogen receptor 1)
- FOXA1 (forkhead box A1)
- GFRA1 (GDNF family receptor alpha 1)
- GREB1 (growth regulating estrogen receptor binding 1)
- HPN (hepsin)
- IL6ST (interleukin 6 cytokine family signal transducer)
- INPP4B (inositol polyphosphate-4-phosphatase type II B)
- KDM4B (lysine demethylase 4B)
- KIF5C (kinesin family member 5C)
- KRT18 (keratin 18)
- LRBA (LPS responsive beige-like anchor protein)
- MAPT (microtubule associated protein tau)
- MLPH (melanophilin)
- NAT1 (N-acetyltransferase 1)
- NAT2 (N-acetyltransferase 2)
- NHERF1 (NHERF family PDZ scaffold protein 1)
- PBX1 (PBX homeobox 1)
- PTPRT (protein tyrosine phosphatase receptor type T)
- RABEP1 (rabaptin, RAB GTPase binding effector protein 1)
- RET (ret proto-oncogene)
- SCNN1A (sodium channel epithelial 1 subunit alpha)
- SELENBP1 (selenium binding protein 1)
- SEMA3F (semaphorin 3F)
- SIAH2 (siah E3 ubiquitin protein ligase 2)
- SLC39A6 (solute carrier family 39 member 6)
- SLC7A8 (solute carrier family 7 member 8)
- STC2 (stanniocalcin 2)
- TFF1 (trefoil factor 1)
- TFF3 (trefoil factor 3)
- TNFSF10 (TNF superfamily member 10)
- WWP1 (WW domain containing E3 ubiquitin protein ligase 1)
- XBP1 (X-box binding protein 1)

Set: PMC2430971-1476-4598-7-49-S1.xls-Sheet1-GATA3 GATA3
Study: PMC2430971
